Disease: Smith-Magenis syndrome
Species: Homo sapiens
Database: DisGeNET, curated associations
UMLS: C0795864
Class: Disease or Syndrome

Associated genes (4):
- RAI1 (retinoic acid induced 1): score 1.00; CLINGEN, CTD, GENOMICS_ENGLAND, ORPHANET; 17 papers
- FLII (FLII actin remodeling protein): score 0.30; ORPHANET; 3 papers
- DEAF1 (DEAF1 transcription factor): score 0.30; ORPHANET; 1 papers
- IQSEC2 (IQ motif and Sec7 domain ArfGEF 2): score 0.30; ORPHANET; 1 papers
